Organism: Mus musculus
Source: Mouse Genome Informatics, Mammalian Phenotype annotations of single-gene genotypes

Genes whose perturbation gives this phenotype (5):
- Acd (adrenocortical dysplasia): Acd<acd>/Acd<acd> PMID:8014601
- Arnt2 (aryl hydrocarbon receptor nuclear translocator 2): Arnt2<tm1Yfk>/Arnt2<tm1Yfk> PMID:11318878
- Dio3 (deiodinase, iodothyronine type III): Dio3<tm1Stg>/Dio3<tm1Stg> PMID:16410833
- Lhx3 (LIM homeobox protein 3): Lhx3<tm1.1Sjr>/Lhx3<tm1.1Sjr> PMID:21149718
- Thrb (thyroid hormone receptor beta): Thrb<tm1.1Syc>/Thrb<tm1.1Syc> PMID:15601836

Further genes annotated to more specific terms (206):
Rasgrf1, Npy2r, Agtr2, Ddx20, Amh, Trhr, Foxn1, Inhba, Tgfbr3l, Ghsr, Ghr, Tmco1, Ar, Cpeb3, Zfhx3, Nos1, Nupr1, Slc16a2, Tg, Olfm1, Bmyc, Pgr, Fshb, Zmpste24, Agpat1,
Ube2q1, Mbd5, Pcsk2, Nos2, Gnrh1, Esr2, Mirc33, Gdf9, Prl3c1, Prop1, Fgf21, Cyp19a1, Six5, Cort, Adra1b, Pcyt1b, Mkrn3, Serp1, Tbx19, Stat3, Med1, Foxa1, Chd7, Usp26, Sstr2,
Ghrh, Cdk4, Clock, Nr1h3, Kit, Bicra, Slc26a7, Leap2, Cyp11b1, Mc2r, Zglp1, Bcl2l2, Sox2, Sirt1, Slc5a5, Brs3, Esr1, Psen1, Hsd17b3, Avpr1b, Ncoa1, Socs2, Igf1, Prl, Taf4b,
Sox3, Prlr, Inhbb, Irs2, Tac2, Phf6, Pcsk1, Lats1, Slc39a14, Cga, Six6, Ccdc6, Acvr2a, Afp, Tacr3, Ntrk2, Mir205, Adrm1, Adcyap1, Pik3cb, Ghrhr, Dio2, Npc1, Faap100, Gabbr1,
Star, Sod1, Lhx9, Insm1, Hnf1a, Mboat4, Trpc5, Vgf, repro19, Vdr, Npepps, Mex3c, Scg5, Ogn, Mrc1, Stat5b, Gnrhr, Gabrb1, Ptgs2, Htr2c, Pou1f1, Gpr3, Hoxa5, St3gal4, Tacr2,
Crebrf, Pomc, Fancf, Mir505, Sst, Cdkn2d, Pax6, Thra, Kiss1r, Mir205hg, Ucn2, Nhlh2, Mark2, Foxe1, Ptger3, Trh, Lepr, Mrap, Hmx3, Foxo3, Kiss1, Pitx2, Cyp11a1, Lhcgr, Vip,
Egr1, Lin28a, Nkx2-1, Grid2, Lep, Igsf1, Nr3c1, Pax8, Ctcf, Lhx4, Hsd17b1, Stub1, Tlr2, Dhh, Trim37, Rims2, Lmna, Cnr1, Ptger1, Tnfaip3, Lif, Crh, Plk4, Lama2, 4931414P19Rik,
a, Csnk1g2, Slc30a10, Fancl, Guf1, Chst8, Utp14b, Tshr, Ptdss2, Pde8b, Otx2, Crtc1, Tsc22d3, Xpa, Prokr2, Cpe, Inha, Fshr, Tpo, Npffr1, Duox2, Dmd, Ggt1, Runx2, Anxa1,
Jund, Serpina6, Hmx2, Armc5, Tpst2, Drd2

Phenotype: abnormal pituitary hormone level
aberration in the blood or tissue concentration of any of the hormones secreted by the pituitary
Identifier: MP:0003965
Parent terms: is a abnormal hormone level
Child terms with annotated genes: abnormal adrenocorticotropin level (40); abnormal follicle stimulating hormone level (84); abnormal growth hormone level (53); abnormal luteinizing hormone level (67); abnormal prolactin level (35); abnormal thyroid-stimulating hormone level (33); decreased pituitary hormone level (110); increased pituitary hormone level (124); abnormal circulating pituitary hormone level (169)
